Gene list: T60-Adrenal Male 2W
Species: Rattus norvegicus
Database: Enrichr library MoTrPAC 2023
Set type: genes responding to endurance training in rat tissues
Resource: https://motrpac-data.org/

Down-regulated or lower (5):
AABR07020999.1, Fam124b, Igf2, Maob, Mbd6
